Organism: Macaca mulatta
Source: Gene Ontology annotations
Aspect: biological process
Evidence codes: IEA electronic annotation; ISS sequence or structural similarity

Genes annotated directly (3):
- CMA1 (chymase 1): involved in, IEA
- CTSS (cathepsin S): involved in, IEA
- HPN (hepsin): involved in, ISS; IEA

GO term: basement membrane disassembly
The controlled breakdown of the basement membrane in the context of a normal process such as imaginal disc eversion.
Identifier: GO:0034769
Parent terms: is a extracellular matrix disassembly; is a basement membrane organization
